Organism: Homo sapiens
Source: miEAA, miRBase Seed family mature

microRNAs (1):
hsa-miR-6747-5p

microRNA set: GGGGUGU
